GO term: ESCRT I complex
Species: Homo sapiens
Database: Gene Ontology annotations
Description: An endosomal sorting complex required for transport. It consists of the class E vacuolar protein sorting (Vps) proteins and interacts with ubiquitinated cargoes.
Identifier: GO:0000813
Parent terms: is a ESCRT complex; is a membrane protein complex; part of endosome membrane
Aspect: cellular component
Evidence codes: IBA biological aspect of ancestor; IDA direct assay; IEA electronic annotation; IPI physical interaction; TAS traceable author statement

Genes annotated directly (12):
- UBAP1L (ubiquitin associated protein 1 like): part of, IEA; IBA
- VPS28 (VPS28 subunit of ESCRT-I): part of, IDA PMID:18005716; IPI PMID:18005716; TAS PMID:20588296; IDA PMID:20654576; 6 more
- UBAP1 (ubiquitin associated protein 1): part of, IDA PMID:21757351; IPI PMID:21757351; IEA; IBA
- DIAPH3 (diaphanous related formin 3): part of, IEA
- UEVLD (UEV and lactate/malate dehyrogenase domains): part of, IBA
- VPS37B (VPS37B subunit of ESCRT-I): part of, IDA PMID:18005716; IPI PMID:18005716; TAS PMID:20588296; IPI PMID:21757351; 5 more
- TSG101 (tumor susceptibility 101): part of, IDA PMID:18005716; IPI PMID:18005716; TAS PMID:20588296; IDA PMID:20654576; 7 more
- MVB12B (multivesicular body subunit 12B): part of, IDA PMID:18005716; IPI PMID:18005716; IDA PMID:20654576; IBA
- VPS37D (VPS37D subunit of ESCRT-I): part of, IDA PMID:18005716; IPI PMID:18005716; TAS PMID:20588296; IPI PMID:21757351; 3 more
- VPS37C (VPS37C subunit of ESCRT-I): part of, IDA PMID:18005716; IPI PMID:18005716; TAS PMID:20588296; IPI PMID:21757351; 3 more
- MVB12A (multivesicular body subunit 12A): part of, IDA PMID:18005716; IPI PMID:18005716; TAS PMID:20588296; IDA PMID:20654576; 4 more
- VPS37A (VPS37A subunit of ESCRT-I): part of, IDA PMID:18005716; IPI PMID:18005716; TAS PMID:20588296; IDA PMID:20654576; 4 more
